Structure: ABpraappp
Species: Caenorhabditis elegans
Database: WormBase anatomy annotations
Description: embryonic cell
Identifier: WBbt:0006270
Parent terms: is a embryonic cell

Genes expressed here (6):
- egl-18 (Putative transcription factor egl-18): WBPaper00004833
- elt-6 (Transcription factor elt-6): WBPaper00004833
- hcp-3 (Histone H3-like centromeric protein hcp-3): uncertain, WBPaper00005281
- hlh-2 (Helix-loop-helix protein hlh-2): WBPaper00002826
- pes-1 (Forkhead box protein pes-1): WBPaper00001926
- ten-1 (EGF-like domain-containing protein;Teneurin-1;Tox-GHH domain-containing protein): WBPaper00025239

Genes expressed here: WBPaper00040986 (34):
- attf-4 (AT hook-containing protein attf-4)
- C25D7.10 (TPT domain-containing protein)
- C50F7.5 (Basic proline-rich protein)
- cdc-5L (Cell division cycle 5-like protein)
- ceh-21 (Homeobox protein ceh-21)
- ceh-41 (Homeobox domain-containing protein)
- ceh-43 (Homeobox domain-containing protein;Homeobox protein ceh-43)
- dhhc-10 (Palmitoyltransferase)
- die-1 (C2H2-type domain-containing protein)
- dpl-1 (Transcription factor dpl-1)
- dsl-1 (Delta-like protein dsl-1)
- eef-1A.1 (Elongation factor 1-alpha)
- egl-27 (Egg-laying defective protein 27;GATA-type domain-containing protein)
- lin-1 (ETS domain-containing protein)
- lin-26 (Transcription factor lin-26)
- madf-10 (MADF domain-containing protein)
- moe-3 (CCCH-type zinc finger protein moe-3)
- myrf-2 (Myelin regulatory factor homolog 2, N-terminal)
- nfyb-1 (Nuclear transcription factor Y subunit nfyb-1)
- nhr-171 (Nuclear receptor domain-containing protein)
- nhr-25 (Nuclear hormone receptor family member nhr-25)
- nhr-49 (NR LBD domain-containing protein;Nuclear hormone receptor family member nhr-49)
- pax-3 (Paired box protein 3 homolog)
- pbrm-1 (Bromo domain-containing protein;HMG box domain-containing protein)
- pha-4 (Defective pharyngeal development protein 4)
- R144.3 (C2H2-type domain-containing protein)
- rbm-26 (C3H1-type domain-containing protein;RRM domain-containing protein)
- saeg-2 (Suppressor of activated egl-4 protein 2)
- sdz-28 (BTB domain-containing protein)
- sdz-38 (C2H2-type domain-containing protein)
- sma-9 (Transcription factor sma-9)
- sup-37 (C2H2-type domain-containing protein)
- swsn-7 (ARID domain-containing protein;SWI/SNF chromatin remodeling complex subunit swsn-7)
- unc-130 (Forkhead box protein unc-130)
